Organism: Homo sapiens
Source: Harmonizome
Disease-gene interactions from manually curated literature

Plasmacytoma: TBL1X, AGRN, EIF5A, TPI1
Otitis Media: A2ML1, IL1B, TNF
  A otitis which involves inflammation of the middle ear. (Human Disease Ontology, DOID_10754)
Synpolydactyly 3: SPD3
Warburg Sjo Fledelius syndrome: RAB3GAP1
  An autosomal recessive disease characterized by severe intellectual disability, microcephaly, congenital cataract, microcornea, microphthalmia, agenesis or hypoplasia of the corpus callosum and hypogenitalism. (Human Disease Ontology, DOID_0060237)
Carcinoma, Ductal: STAT5A, CA9, HIF1A, AGTR1, SLC2A1
Carotid Intimal Medial Thickness 1: PPARG
RETINITIS PIGMENTOSA 50: BEST1
Spinocerebellar ataxia 23: PDYN
Alstrom Syndrome: ALMS1
  An autosomal recessive disease that is characterized by multiorgan dysfunction. The key features are childhood obesity, blindness due to congenital retinal dystrophy, and sensorineural hearing loss with autosomal recessive inheritance and has_material_basis_in mutations in the ALMS1 gene. (Human Disease Ontology, DOID_0050473)
Rhabdomyosarcoma, Embryonal: DMD, MYOD1, BUB1B
Pterygium: IFNA2
  A fleshy mass of thickened conjunctiva that grows over part of the cornea usually from the inner side of the eyeball and causes a disturbance of vision. (BRENDA Tissue and Enzyme Source Ontology, BTO_0005180)
Chondrocalcinosis 1: CCAL1
Schopf-Schulz-Passarge Syndrome: WNT10A
Hypereosinophilic Syndrome: PDGFRA, FIP1L1
Histiocytosis: SLC29A3
  A lymphatic system disease that is characterized by an excessive number of histiocytes. (Human Disease Ontology, DOID_3405)
Tachycardia, Ectopic Junctional: ABCB1
Gastrinoma: MEN1
  A neuroendocrine tumor that results_in an overproduction of gastric acid. (Human Disease Ontology, DOID_5577)
Osler-rendu-weber syndrome 3: HHT3
Hemophilia A: F9, F8
Pleuropulmonary blastoma: DICER1
  A pulmonary blastoma that derives_from the lung or pleural cavity. (Human Disease Ontology, DOID_4769)
Critical Illness: KDM1A, CYP19A1
QT INTERVAL, VARIATION IN: NOS1AP, QTV
Retinitis Pigmentosa 37: NR2E3
Telangiectasis: CSF2, NPPA, CD40, TNF, VCAM1
Polydactyly, preaxial 4: GLI3
Roberts Syndrome: ESCO2
  OMIM mapping confirmed by DO. [SN]. (Human Disease Ontology, DOID_5325)
Goiter, Multinodular 2: MNG2
Nephronophthisis 4: NPHP4
Netherton Syndrome: SPINK5, ST14
  OMIM mapping confirmed by DO. [SN]. (Human Disease Ontology, DOID_0050474)
Amyloidosis: APOE, ZDHHC13, ACHE
  An acquired metabolic disease that involves abnormal deposited of amyloid proteins in organs and/or tissues. (Human Disease Ontology, DOID_9120)

Collection: CTD Gene-Disease Associations
